# abnormality of the midface

Organism: Homo sapiens
Source: Harmonizome dataset HPO Gene-Disease Associations
Set type: phenotype
Association: gene-phenotype associations by mapping disease genes to disease phenotypes
Measurement: association by data aggregation

An anomaly of the midface, which is a region and not an anatomical term. It extends, superiorly, from the inferior orbital margin to, inferiorly, the level of nasal base. It is formed by the maxilla (upper jaw) and zygoma. Traditionally, the nose and premaxilla are not included in the midface. (Human Phenotype Ontology, HP_0000309)

Genes (296):
KIF22 EBP UBE3A PRKAR1A SH2B1 RPGRIP1L CCBE1 TFAP2B RNU4ATAC MAPK1 RUNX2 WDR19 MECP2 ATP7A ADAMTS10 POLE CREBBP ROR2 TRIP11 FAM20C PYCR1 NRAS MMP2 MAP2K2 GP1BB
COL11A2 TGFBR2 FLII PQBP1 BCR PEPD SH3PXD2B KAT6B TMCO1 CTDP1 RAB40AL AIP ABCD3 SEC23A COL2A1 HDAC4 TWIST1 ACTG1 PTPN11 CILK1 TMEM216 ARID1B ARVCF GLI2 SLC26A2
COL1A1 ANTXR1 PRDM16 GABRD PLOD3 ATP10A FGF3 ZBTB24 FOXC1 WNT5A MAN1B1 DCHS1 GNAS POU1F1 DNMT3B HBA2 SHANK3 LINS1 UFD1 GUSB B9D1 PAX3 FLNB SF3B4 EFTUD2
CC2D2A MOCS1 BMP4 DLX3 RMRP PEX12 PIK3R1 EHMT1 COMT IFT122 PEX11B IDUA HBB MYH3 HCCS FBLN5 GPC6 CDC6 TCOF1 COL18A1 LIFR FNBP4 BUB1B MAFB RFC2
SETBP1 SEMA3E OCA2 PEX10 NSDHL MAP2K1 BMP2 EYA1 PIGA CHD7 SLC6A8 AMER1 ESCO2 FBN1 PEX19 NFIX PEX7 UBE2A MAN2B1 NBN MGP SOX9 MKS1 SIX3 USB1
SKI RIPK4 ZDHHC9 SNRPN LRP2 COL11A1 TMEM67 LARP7 KIFBP OBSL1 KCNJ2 SMOC1 PDE4D PTH1R CEP290 SHH HSPG2 PTCH1 PEX1 RIT1 POR SPART B3GALT6 AGL MBD5
ZBTB20 HOXB1 GTF2I ALX3 CYFIP1 CDT1 TBL2 TGFBR1 ACTB SLC2A10 GATA1 ATP6V0A2 PEX16 PAX1 CRLF1 TMEM165 EDA PEX26 SCARF2 CRKL ELN FLNA NF1 POLR1C PTEN
SLC12A6 ERF TMEM231 PEX5 CCDC8 RAB3GAP1 TCTN2 IL11RA FIG4 BAZ1B PCNT MOCS2 PIGV PEX14 TBX22 COX7B FGFR1 CTSK TBX1 SLCO5A1 PEX2 LRPPRC UPF3B MED12 SOS1
SATB2 ATRX GSC PEX13 TUBB4A TBX4 FGFR3 RAF1 OCRL KCNE5 CLCF1 CANT1 EDN1 KIF11 GORAB NECTIN1 B9D2 DDR2 SOST WDPCP SERPINH1 GTF2IRD1 SULF1 TCF12 BRAF
CDKL5 CUL7 BPNT2 ADAMTSL2 POLR1D RBM8A SMAD4 NOTCH2 TMEM237 COL9A3 TCF4 RAB23 FGD1 KCNAB2 POMGNT1 TBX2 SIM1 OFD1 AMMECR1 ACAN FAM111A HIRA COL5A2 PEX3 COLEC11
HRAS TAFAZZIN FGFR2 NDP PEX6 BLM COL9A2 LRP4 LBR BANF1 EFEMP2 ORC1 LIMK1 FAT4 RAB3GAP2 PIK3CA ORC6 DHODH SLC16A2 CLIP2 TP63 PITX2 MEGF8 HBA1 LTBP4
SP7 ACSL4 COL1A2 VPS13B TAT STRADA A2ML1 KIF7 KDM5C ASXL1 STAMBP RAI1 COL9A1 RPGRIP1 KRAS COL5A1 SLC35D1 SIX6 LMNA TFAP2A COL3A1

Link: http://compbio.charite.de/hpoweb/showterm?id=HP:0000309
